Organism: Drosophila melanogaster
Source: Gene Ontology annotations
Aspect: biological process
Evidence codes: IEA electronic annotation; ISS sequence or structural similarity

Genes annotated directly (1):
- AIMP3 (aaRS-interacting multifunctional protein 3): involved in, IEA; ISS

GO term: positive regulation of DNA damage response, signal transduction by p53 class mediator
Any process that activates, maintains or increases the rate of the cascade of processes induced by the cell cycle regulator phosphoprotein p53, or an equivalent protein, in response to the detection of DNA damage.
Identifier: GO:0043517
Synonyms: positive regulation of p53 induced by DNA damage response; up regulation of DNA damage response, signal transduction by p53 class mediator; up-regulation of DNA damage response, signal transduction by p53 class mediator; upregulation of DNA damage response, signal transduction by p53 class mediator
Parent terms: is a regulation of DNA damage response, signal transduction by p53 class mediator; is a positive regulation of signal transduction by p53 class mediator
Regulates: positively regulates DNA damage response, signal transduction by p53 class mediator
